# GO0052695 cellular glucuronidation

Organism: Homo sapiens
Source: miEAA, miRWalk GO mature

microRNAs (4):
- hsa-miR-124-3p
- hsa-miR-125b-5p
- hsa-miR-26b-5p
- hsa-miR-335-5p
